# RBMXL1

Organism: Homo sapiens
Source: Enrichr library BioPlex 2017
Set type: proteins that physically interact with the named protein or belong to its complex
Resource: http://bioplex.hms.harvard.edu/

Genes (10):
- APOBEC3D (apolipoprotein B mRNA editing enzyme catalytic subunit 3D)
- CLK2 (CDC like kinase 2)
- ELAVL2 (ELAV like RNA binding protein 2)
- FBXW11 (F-box and WD repeat domain containing 11)
- FDXACB1 (ferredoxin-fold anticodon binding domain containing 1)
- ILF2 (interleukin enhancer binding factor 2)
- SFPQ (splicing factor proline and glutamine rich)
- SNRNP70 (small nuclear ribonucleoprotein U1 subunit 70)
- SYNCRIP (synaptotagmin binding cytoplasmic RNA interacting protein)
- ZC3H18 (zinc finger CCCH-type containing 18)
